Cell type: B cell, Skin
Species: Mus musculus
Database: CellMarker 2.0
Cell Ontology: CL:0000236
Papers: A transcriptomic map of murine and human alopecia areata. JCI insight 2020 (PMID 32453712)
Tissue: Skin
Condition: normal

Marker genes (2):
- Cd19 (CD19 antigen): experiment (PMID 32453712)
- Cd79a (CD79A antigen (immunoglobulin-associated alpha)): experiment (PMID 32453712)
